Term: spinal muscular atrophy with progressive myoclonic epilepsy
Species: Homo sapiens
Database: DISEASES (Jensen lab), knowledge channel; confidence from 1 to 5
Description: A motor neuron disease characterized by severe and progressive myoclonic epilepsy and lower-motor-neuron disease that has material basis in homozygous or compound heterozygous mutation in the ASAH1 gene on chromosome 8p22.
Identifier: DOID:0111527
Synonyms: hereditary myoclonus and progressive distal muscular atrophy; hereditary myoclonus-progressive distal muscular atrophy syndrome; hereditary myoclonus with progressive distal muscular atrophy; Jankovic Rivera syndrome; SMA-PME; SMAPME
Parent terms: is a autosomal recessive disease; is a childhood spinal muscular atrophy; is a distal myopathy; is a progressive myoclonus epilepsy

Genes annotated directly (1):
- ASAH1 (N-acylsphingosine amidohydrolase 1): confidence 5, MedlinePlus
